Organism: Homo sapiens
Source: ChEA3, GTEx co-expression library
Content: the 300 genes whose expression follows the factor's most closely across GTEx samples

Co-expressed genes (300):
GPN3, KLHL27, MCPH1, CEBPZ, MTREX, TTF1, ANAPC10, APOOL, WBP4, ABRAXAS1, TTC33, CUL2, RPAP3, PCGF6, PRPF18, CRNKL1, NUFIP1, HAT1, COPS2, GTPBP8, KIAA1143, RBM27, MNAT1, THAP1, DNAJC24,
UBE3A, CDC73, BRF2, KBTBD4, PAIP1, ZNF322, NSMCE2, TMEM38B, PLAA, ABRAXAS2, ZRANB3, ZSCAN21, RIOK2, KRR1, SATL1, MMADHC, KPNA3, PSMC1, PYROXD1, PRKRA, CNOT4, RNASEH1, PHF20, ZCCHC4, ALKBH8,
PRKAR2A, MRPS18C, GEMIN5, ZCWPW2, OGFOD1, UPF2, TRMT61B, HMGN3-AS1, EIF2S1, RPP30, KPNA4, CHURC1, USP9X, PURA, BECN1, ASNSD1, PDCD2L, ZNF778, UBE3C, STAG1, NAA30, WDCP, ZNF407, RSRC1, TAF3,
SMAP1, PPP6C, NEDD1, GIN1, YME1L1, AIMP1, TRIM32, SRFBP1, TYW2, MBTPS2, KLHL20, CWC27, INTS12, VPS37A, CPSF2, ESF1, NAF1, DDX1, DNAAF10, C1D, SLU7, RRP15, METAP2, CSDE1, RWDD2B,
PSMC2, ERCC4, TIMM23B, MYNN, WDR70, ZCCHC10, SDAD1P1, COPS4, POLR1F, IPO7, FASTKD2, TRMT1L, SLAIN2, DPH6, FYTTD1, METTL15, VTA1, C5orf22, AP4E1, ZNF383, HOXC10, ESCO1, TIPRL, CEP63, MEMO1,
CCDC43, UBA2, SLC7A6OS, TATDN1, FAM185A, KCTD18, ZC3HC1, WDR44, UFSP2, DYM, ICE1, TBX15, MRPS22, MED7, SPRTN, RNF20, MRPL1, TNPO3, CFL2, AIMP2, ALKBH1, LLPH, SETD7, PEX12, C18orf21,
ASCC1, ZNF197, UTP11, SIRT1, ADSL, EIF3C, PTCD2, ATF1, CUL5, TSR1, SYNJ2BP, KPNA1, NEU3, BLTP3B, TANGO6, MTFMT, EPC2, DDX19A, GEMIN2, POLR2B, UBXN2A, COPS3, ZC3H10, ORC3, CASP8AP2,
PPP2R5E, DHX29, EIF2B3, USO1, YTHDF3, ENY2, NAA15, HOXC9, RPA1, TTC27, FIP1L1, CBLL1, CCDC59, DDX6, CDK10, CDKAL1, HBS1L, COQ7, USP14, SNW1, MMGT1, CAB39, MED4, TPRKB, UBIAD1,
SENP8, DPH3, THAP6, USP39, NUP133, PPP3CC, DDX59, BPNT2, ZMIZ2, PDCL3, TRAPPC2B, CWC22, NAA50, MBNL1, PRIMPOL, NFATC3, ZNF84, TLK2, MED14OS, UTP23, ENTPD1-AS1, TMEM186, SDAD1, PSMD1, CAPZA2,
VRK2, PSMD7, ATE1, B3GALNT2, DPM1, GTF2E1, ZBTB6, DCAF6, TRMT10C, NARS2, DNAJC21, WBP11, TSNAX, ALG11, IPO11, DET1, GRSF1, PRMT5, LTN1, GBE1, TSTD3P, FXR1, COX11, ELP4, MTNAP1,
STYX, ZNF79, HOXC-AS1, NEXN, UBR3, PAXX, OTUD6B, CNOT7, SNAP29, HELQ, CHCHD3, UBQLN1, PITPNB, PSMD12, ALKBH3, ZNF565, MRPL9, SSPN, MALSU1, MRPL39, ZKSCAN2, TOX4, FBXO11, FAM114A2, NDUFAF2,
MEF2D, HCFC2, PRKAG1, FAF1, LRPPRC, CGRRF1, ASH2L, RWDD4, PITPNA-AS1, KARS1, NUP37, SYNC, RBM18, RAB5B, DDX50, RAP2C-AS1, ERCC6L2, ZNF570, VIRMA, ZBTB38, RRN3, NRDE2, THTPA, PABIR1, PHTF2

Transcription factor: CDC5L (cell division cycle 5 like)
